Set: snx17
Organism: Homo sapiens
Source: Harmonizome dataset GeneRIF Biological Term Annotations
Set type: biological term
Association: gene-biological term associations from literature-supported statements describing functions of genes
Measurement: association by literature curation
sorting nexin 17. This gene encodes a member of the sorting nexin family. Members of this family contain a phox (PX) domain, which is a phosphoinositide binding domain, and are involved in intracellular trafficking. This protein does not contain a coiled coil region, like some family members, but contains a B41 domain. This protein interacts with the cytoplasmic domain of P-selectin, and may function in the intracellular trafficking of P-selectin. Alternative splicing results in multiple transcript variants encoding different isoforms. [provided by RefSeq, May 2012] (NCBI Entrez Gene Database, 9784)

Genes (4):
- APP (amyloid beta precursor protein)
- SNX27 (sorting nexin 27)
- SNX17 (sorting nexin 17)
- KRIT1 (KRIT1 ankyrin repeat containing)
